GO term: orexigenic neuropeptide QRFP receptor binding
Species: Xenopus laevis
Database: Gene Ontology annotations
Description: Binding to an orexigenic neuropeptide QRFP receptor.
Identifier: GO:0031854
Parent terms: is a neuropeptide receptor binding
Aspect: molecular function
Evidence codes: IEA electronic annotation

Genes annotated directly (1):
- qrfp.S (pyroglutamylated RFamide peptide S homeolog): enables, IEA
